cell pole
Homo sapiens, Harmonizome dataset COMPARTMENTS Text-mining Protein Localization Evidence Scores

Either of two different areas at opposite ends of an axis of a cell. (Gene Ontology, GO_0060187)

Set type: cellular component
Association: protein-cellular component associations from automated text-mining of biomedical literature
Measurement: association by text-mining

Genes (135):
MAST4, DYRK1A, FMN1, CLIP1, ANLN, CLPX, KLHL2, MYO5A, IYD, RAB40AL, DNAH8, STK38, GJA1, POTEI, ACT, POTEF, ACTG2, GPD1L, BIN3, AGPS, ACTA2, RANGRF, ARHGAP1, CAMKK2, PKP2,
KLK7, TFPI, CACNA1C, PPP1R7, GGN, IKZF1, KIF1A, CLPP, EDN2, ANP32A, TRPM5, SFTPA2, SEMA3C, MAP4K2, DNM2, MSR1, DUOXA1, ANKK1, DUOX1, RAB11B, CD164, PPA1, VARS1, RND1, CDK1,
SLCO4A1, ESX1, ARHGAP18, RAB43, STARD13, KIF20A, SLCO1C1, ARPC3, ECI1, CYS1, NR2E3, EXOC5, RPL10AP3, CETN1, GRIK4, MEF2D, ERC1, GALNS, TPM1, NMS, HAMP, UBR5, SFTPA1, CLPB, PTPA,
LAP3, RPL10A, MLN, GJA4, RPGR, PRMT5, GJA5, JMJD6, AKT1, NMT1, ALYREF, TP53INP1, LRBA, SCN5A, DUT, BTC, ASRGL1, GIP, YKT6, SCN4A, ANPEP, ACTB, MAP4, RAB2A, CYTH1,
SERPINA4, PIK3C2A, PPP1R12A, PFN4, PFN2, CTSD, PFN1, DECR1, PYGB, PYGL, PYGM, MAP2, GSN, MAPT, WAS, PTCH1, UBE2H, KCNJ12, MANBA, KCNJ10, CPA6, TMOD4, SIRT7, SIRT4, SIRT5,
CENPE, CKAP5, SEPTIN7, HLA-E, SIRT6, CPB1, MEF2C, MDH2, MDH1, NSF
